# bowed femur

Organism: Mus musculus
Source: Mouse Genome Informatics, Mammalian Phenotype annotations of single-gene genotypes

increased curvature of the long bone of the thigh

Genes whose perturbation gives this phenotype (3):
- Fgfr3 (fibroblast growth factor receptor 3): Fgfr3<tm1Dor>/Fgfr3<tm1Dor> PMID:8630492; Fgfr3<tm1Wei>/Fgfr3<tm1Wei> PMID:10200283; Fgfr3<tm1Led>/Fgfr3<tm1Led> PMID:8601314; 2 more
- Il6st (interleukin 6 signal transducer): Il6st<tm1Kish>/Il6st<tm1Kish> PMID:14617570
- Phospho1 (phosphatase, orphan 1): Phospho1<m1Jlm>/Phospho1<m1Jlm> PMID:20684022

Identifier: MP:0004371
Synonyms: bent femur
Parent terms: is a abnormal femur morphology
